Organism: Saccharomyces cerevisiae S288C
Source: Saccharomyces Genome Database phenotype annotations

Genes whose perturbation gives this phenotype (10):
- AGP2 (Agp2p): null, classical genetics PMID:19767828
- FAB1 (1-phosphatidylinositol-3-phosphate 5-kinase): null, classical genetics PMID:17434123
- NUM1 (Num1p): null, classical genetics PMID:17434123
- OPT2 (Opt2p): null, classical genetics PMID:19767828
- PCA1 (cation-transporting P-type ATPase PCA1): null, classical genetics PMID:10743563
- PDR18 (ATP-binding cassette multidrug transporter PDR18): null, classical genetics PMID:21831043
- PRX1 (thioredoxin peroxidase PRX1): null, classical genetics PMID:19332553
- TUS1 (Rho family guanine nucleotide exchange factor TUS1): null, classical genetics PMID:17434123
- YAP1 (DNA-binding transcription factor YAP1): null, classical genetics PMID:8360174
- YCF1 (ATP-binding cassette glutathione S-conjugate transporter YCF1): null, classical genetics PMID:17434123

Phenotype: metal resistance: decreased (cadmium sulfate)
Parent terms: is a metal resistance: decreased
